microRNA set: NONMMUG020137
Species: Mus musculus
Database: miEAA, NPInter precursor

microRNAs (4):
- mmu-mir-421
- mmu-mir-214
- mmu-mir-122
- mmu-mir-494
